GO term: pronephric nephron development
Species: Mus musculus
Database: Gene Ontology annotations
Description: The process whose specific outcome is the progression of the pronephric nephron over time, from its formation to the mature structure. A pronephric nephron is the functional unit of the pronephros.
Identifier: GO:0039019
Parent terms: is a nephron development; part of pronephros development
Child terms with annotated genes: pronephric nephron tubule development (1)
Aspect: biological process
Evidence codes: IMP mutant phenotype

Genes annotated directly (1):
- Sec61a1 (SEC61 translocon subunit alpha 1): involved in, IMP PMID:27392076

Further genes annotated to more specific terms (1):
Hnf1b
